Organism: Danio rerio
Source: Alliance of Genome Resources disease annotations
Evidence codes: IEA electronic annotation

Associated genes (9):
- il1fma (interleukin-1 family member A): implicated via orthology, IEA based on IL1RN (Hsa)
- sharpin (SHANK-associated RH domain interacting protein): implicated via orthology, IEA based on SHARPIN (Hsa)
- il17a/f3 (interleukin 17a/f3): implicated via orthology, IEA based on IL17A (Hsa)
- socs1b (suppressor of cytokine signaling 1b): implicated via orthology, IEA based on SOCS1 (Hsa)
- htr1aa (5-hydroxytryptamine receptor 1A a): implicated via orthology, IEA based on HTR1A (Hsa)
- socs1a (suppressor of cytokine signaling 1a): implicated via orthology, IEA based on SOCS1 (Hsa)
- il17a/f1 (interleukin 17a/f1): implicated via orthology, IEA based on IL17A (Hsa)
- htr1ab (5-hydroxytryptamine receptor 1A b): implicated via orthology, IEA based on HTR1A (Hsa)
- nod2 (nucleotide-binding oligomerization domain containing 2): implicated via orthology, IEA based on NOD2 (Hsa)

Further genes annotated to more specific terms (183):
nlrc11 nlrc9 ccl38.6 psmb11a mhc2dbb mhc1zja psmb9a cpb2 mhc2dab cyp3a65 nlrp12l crp4 cd28 il21r.2 pomca itgam.2 mmp2 prozb sod1 adipoqa adipoqb si:dkey-121n8.7 si:rp71-1f1.5 plcg2 zgc:103601
lpin2 tnfb mmp9 ikbkg vdrb cyp3c1 f2 mhc1zea thbd crp3 si:ch73-54f23.4 otulinb tnfrsf1a mhc1uma il6st mhc2dgb itga2.3 si:ch211-197e7.1 bfb il21r.1 vwf pomp pomcb sting1 si:ch211-232d10.1
si:ch211-133h13.1 ace tlr8a hmox1b hbl1 si:ch211-207e19.2 il6 si:ch211-196h16.5 si:ch211-76m11.3 tgfb1a si:ch73-24k9.2 psmb4 mhc2d8.45b1 pik3cg serpine1 nlrc8 rnh1 mhc1uba fas si:dkey-165o8.1 si:dkey-26m3.3 igf1 apcs si:dkey-222h21.4 il23r
f5 si:ch211-15j1.5 vim si:ch73-286h23.3 proza si:ch211-181d7.1 hmox1a cd40lg nlrp3l2 mhc2dcb stat3 si:dkey-222h21.5 mhc1zda vegfab rnf31 mhc1zfa si:ch211-226o13.1 si:dkey-78a14.4 crp6 nlrc7 cfb vdra si:dkey-78a14.5 edn1 nlrp3
tgfb1b psmb10 si:dkey-219e21.2 si:dkey-230i18.2 si:ch211-260p9.3 si:dkey-257e4.2 mhc1zca ccl38.1 irf8 si:dkey-71l4.4 adam17a si:ch211-213a13.5 il4 ifng1r si:ch211-278p9.2 si:dkey-222h21.3 ccr11.1 tnfaip3 psmb5 si:ch73-168d20.1 tnfa il10 viml mthfr cyp1a
wdfy4 otulina psmb11b cfbl si:ch211-187g4.1 si:dkey-23k10.2 tlr4ba vegfaa si:ch73-50f9.4 psmg2 mbl2 tlr2 stat4 mvk egfrb si:dkey-11n14.1 si:dkey-178j11.5 si:dkey-121n8.5 si:ch73-236c18.5 lyst crp5 mhc1zba dhcr7 psmb8a si:dkey-165e24.1
si:ch73-236c18.2 il1b zgc:194990 crp7 ifng1 icam3 egfra pon1 si:ch211-149a19.3 itga2.2 hbl4 hbl2 si:dkeyp-15a6.2 si:ch211-114c12.5 tlr3 slc11a2 si:ch211-15j1.1 ptpn22 si:ch211-181d7.2 si:dkey-82i20.1 zgc:101040 si:dkey-7i4.1 adam17b psmb9b wdfy3
si:ch211-114l13.1 tlr8b cat si:dkeyp-77c4.1 si:dkey-71l4.3 ccr2 si:dkeyp-100h4.1 abcb4

Disease: autoinflammatory disease
A primary immunodeficiency disease that is characterized by the activation of innate immune cells without an infection or injury being present, thus kickstarting the release of cytokines and other immune responses, causing fever and inflammation.
Identifier: DOID:0051000
Parent terms: is a primary immunodeficiency disease; is a Fever; is a Inflammation
Child terms with annotated genes: proteasome-associated autoinflammatory syndrome (10); autoinflammation, panniculitis, and dermatosis syndrome (2); neonatal nephrocutaneous inflammatory syndrome (2); neonatal inflammatory skin and bowel disease 1 (2); Majeed syndrome (1); TNF receptor-associated periodic syndrome (1); familial cold autoinflammatory syndrome (52); Familial Behcet-Like Autoinflammatory Syndrome (1); Hereditary Autoinflammatory Diseases (181)
